GPER1 signaling
Homo sapiens, Harmonizome dataset Reactome Pathways 2024

Link: https://reactome.org/PathwayBrowser/#/R-HSA-9634597
Set type: pathway
Association: protein-pathway associations from curated pathways
Measurement: association by literature curation

Genes (45):
ADCY1, ADCY2, ADCY3, ADCY4, ADCY5, ADCY6, ADCY7, ADCY8, ADCY9, FN1, GNAI1, GNAI2, GNAI3, GNAS, GNAT3, GNAZ, GNB1, GNB2, GNB3, GNB4, GNB5, GNG10, GNG11, GNG12, GNG13,
GNG2, GNG3, GNG4, GNG5, GNG7, GNG8, GNGT1, GNGT2, GPER1, ITGA5, ITGB1, PRKACA, PRKACB, PRKACG, PRKAR1A, PRKAR1B, PRKAR2A, PRKAR2B, SHC1, SRC
